Therapeutic Target Database, successful target

Drugs by highest clinical status
Approved: Linaclotide (activator); MD-1100 (activator); Plecanatide (modulator)
Phase 2: SP-333 (agonist); MLN0264 (modulator)
Phase 1: PF-07062119

Function: Receptor for the E.coli heat-stable enterotoxin (E.coli enterotoxin markedly stimulates the accumulation of cGMP in mammalian cells expressing GC-C). Also activated by the endogenous peptides guanylin and uroguanylin.
EC number: EC 4.6.1.2
Class: Phosphorus-oxygen lyase
Synonyms: hSTAR; STA receptor; Intestinal guanylate cyclase; Heat-stable enterotoxin receptor; GUC2C; GC-C
Gene: GUCY2C
Target: Guanylyl cyclase C (GUCY2C)
